GO0051087 chaperone binding
Rattus norvegicus, miEAA, miRWalk GO mature

microRNAs (8):
- rno-miR-1-3p
- rno-miR-221-3p
- rno-miR-222-3p
- rno-miR-30a-5p
- rno-miR-30b-5p
- rno-miR-30c-5p
- rno-miR-30d-5p
- rno-miR-30e-5p
